Organism: Homo sapiens
Source: Enrichr library Rummagene signatures
Set type: gene sets mined from supplementary tables of open-access papers
Resource: https://rummagene.com/

Labelled down (19):
NACC1 RLIM RPL22L1 RPS6KA4 SARS2 SCYL1 SEMA4G SLC35D2 SPAG9 SPRED2 SULT1A1 SULT1A2 SULT1A3 SULT1A4 TBCD U2AF2 USP42 ZBTB7A ZMIZ2

Gene set: PMC6547541-13059 2019 1713 MOESM2 ESM.xlsx-Clo DN-Unnamed 54
Study: PMC6547541
